# Coffin-Siris syndrome

Organism: Homo sapiens
Source: Enrichr library Rare Diseases AutoRIF ARCHS4 Predictions
Set type: genes associated with a disease
Resource: https://amp.pharm.mssm.edu/geneshot/

Genes (200):
UBAP2L PRPF8 HUWE1 KMT2C KHSRP VPS13D ARID1A NUP153 INCENP CCAR2 MTCL2 ARHGAP35 DYNC1H1 MCM3AP ASXL1 MACF1 CLASP1 ACACA TAF1 TRRAP USP24 EHMT1 ZC3H7B SMG1 POGZ
ANKRD17 TCF3 SPTAN1 SFPQ CHD3 EP300 MED13L NONO LARP1 CABIN1 KAT6A RANBP2 SEPTIN9 SETD1A UBA1 MTOR KMT2A AP2B1 FBXL19 BAZ2A CICP14 PLCG1 RBM33 U2AF2 SMG7
TPR EEF2 CDC42BPB TET3 TNPO2 CHD4 EP400 MKI67 CREBBP CNOT1 BIRC6 PCNX3 MDC1 NSD2 ACIN1 TRAPPC10 RP11-958N24.1 SRCAP HERC2 SPEN EHMT2 SMARCC2 SUGP2 SF3B3 CIC
CHERP HCFC1 SEC16A EIF4G1 MECP2 NUMA1 RALGAPB SMC1A SAFB CNOT3 POM121 INPPL1 TAF15 RERE SNRNP200 YEATS2 MYCBP2 PRKDC SMG6 HECTD4 LDB1 SETD5 MED12 YLPM1 GATAD2A
SF1 HNRNPU WDFY3 PKD1P1 BRD2 CHD6 MPRIP ATN1 WDR82 FOXK1 INTS1 BAZ1B SYMPK USP22 HERC1 POM121C ABL1 EIF3A KMT2B SCAF4 PTPRS PBX2 TCF20 ZMIZ2 SBF1
LENG8 PKD1P6 SMARCD1 KDM2A PHRF1 LMNB1 ATXN2L KDM3B GTF3C1 DVL3 EXOC7 CELSR3 NSD1 FAM168A DCHS1 GCN1 POLR2A HTT GTF2I ZMIZ1 UBR4 PRRC2A BLTP2 HNRNPUL1 KDM5C
AFF4 TRIP12 CPSF7 SPTBN1 POLE ZNF609 SIPA1L3 SP1 UBR5 RAI1 GBF1 DDX17 HP1BP3 WASH5P DIDO1 HNRNPL SYNGAP1 FUS FAM168B WNK1 ZNF592 KMT2D SKI CTNND1 GSE1
RPTOR NR2C2 SYNE2 SRRM2 TAOK2 DDX42 INTS3 KDM1A CAPRIN1 TNRC18 GATAD2B ILF3 HNRNPA3 SREBF2 AHCTF1 RNF169 PRRC2B ANKRD52 CKAP5 NCOR2 OGT PRR12 SUPT6H UBTF PHF12
